Organism: Homo sapiens
Source: Harmonizome dataset HMDB Metabolites of Enzymes
Set type: metabolite
Association: protein-metabolite associations by manual literature curation
Measurement: association by literature curation

Genes (34):
- LIPC (lipase C, hepatic type)
- CES1 (carboxylesterase 1)
- CPT2 (carnitine palmitoyltransferase 2)
- CETP (cholesteryl ester transfer protein)
- MTTP (microsomal triglyceride transfer protein)
- APOC3 (apolipoprotein C3)
- PNLIPRP2 (pancreatic lipase related protein 2 (gene/pseudogene))
- PLB1 (phospholipase B1)
- CPT1B (carnitine palmitoyltransferase 1B)
- DGAT1 (diacylglycerol O-acyltransferase 1)
- LIPF (lipase F, gastric type)
- LIPG (lipase G, endothelial type)
- LIPE (lipase E, hormone sensitive type)
- CEL (carboxyl ester lipase)
- PNLIPRP1 (pancreatic lipase related protein 1)
- CPT1A (carnitine palmitoyltransferase 1A)
- DGAT2 (diacylglycerol O-acyltransferase 2)
- APOA5 (apolipoprotein A5)
- P4HB (prolyl 4-hydroxylase subunit beta)
- PNPLA4 (patatin like domain 4, phospholipase and triacylglycerol lipase)
- APOB (apolipoprotein B)
- LPL (lipoprotein lipase)
- APOA4 (apolipoprotein A4)
- MGLL (monoglyceride lipase)
- MOGAT2 (monoacylglycerol O-acyltransferase 2)
- LIPA (lipase A, lysosomal acid type)
- MOGAT1 (monoacylglycerol O-acyltransferase 1)
- MOGAT3 (monoacylglycerol O-acyltransferase 3)
- APOA1 (apolipoprotein A1)
- APOE (apolipoprotein E)
- CD36 (CD36 molecule (CD36 blood group))
- PNPLA3 (patatin like domain 3, 1-acylglycerol-3-phosphate O-acyltransferase)
- SLC27A1 (solute carrier family 27 member 1)
- PNLIP (pancreatic lipase)

Gene list: TG(22:1(13Z)/18:3(9Z,12Z,15Z)/18:3(9Z,12Z,15Z))
Link: http://www.hmdb.ca/metabolites/HMDB51809
